# IL11

Organism: Homo sapiens
Source: miEAA, miRTarBase mature

microRNAs (6):
- hsa-miR-1-3p
- hsa-miR-124-3p
- hsa-miR-204-5p
- hsa-miR-211-5p
- hsa-miR-30c-5p
- hsa-miR-379-5p
